GO term: voltage-gated sodium channel activity involved in AV node cell action potential
Species: Rattus norvegicus
Database: Gene Ontology annotations
Description: Enables the transmembrane transfer of a sodium ion by a voltage-gated channel through the plasma membrane of an AV node cardiac muscle cell contributing to the depolarization phase of an action potential. A voltage-gated channel is a channel whose open state is dependent on the voltage across the membrane in which it is embedded.
Identifier: GO:0086060
Synonyms: voltage-gated sodium channel activity involved in atrioventricular node cardiac muscle cell action potential; voltage-gated sodium channel activity involved in AV node cardiac muscle cell action potential
Parent terms: is a voltage-gated sodium channel activity involved in cardiac muscle cell action potential
Aspect: molecular function
Evidence codes: ISO sequence orthology; ISS sequence or structural similarity

Genes annotated directly (1):
- Scn5a (sodium voltage-gated channel alpha subunit 5): enables, ISS; ISO
